Organism: Homo sapiens
Source: miEAA, GO Annotations indirect mature

microRNAs (62):
hsa-miR-106a-5p, hsa-miR-106b-5p, hsa-miR-1283, hsa-miR-142-3p, hsa-miR-143-5p, hsa-miR-17-5p, hsa-miR-187-5p, hsa-miR-199a-3p, hsa-miR-199b-3p, hsa-miR-20a-5p, hsa-miR-20b-5p, hsa-miR-219a-1-3p, hsa-miR-221-3p, hsa-miR-222-3p, hsa-miR-26b-5p, hsa-miR-3129-5p, hsa-miR-3152-3p, hsa-miR-3176, hsa-miR-3190-3p, hsa-miR-3190-5p, hsa-miR-335-5p, hsa-miR-34a-5p, hsa-miR-34c-5p, hsa-miR-3616-5p, hsa-miR-3646,
hsa-miR-3692-5p, hsa-miR-3913-3p, hsa-miR-3922-3p, hsa-miR-4255, hsa-miR-4426, hsa-miR-449a, hsa-miR-449b-5p, hsa-miR-4517, hsa-miR-4647, hsa-miR-4662b, hsa-miR-4668-5p, hsa-miR-4682, hsa-miR-4738-3p, hsa-miR-4795-5p, hsa-miR-508-5p, hsa-miR-5089-3p, hsa-miR-519a-3p, hsa-miR-519b-3p, hsa-miR-519c-3p, hsa-miR-519d-3p, hsa-miR-520g-3p, hsa-miR-520h, hsa-miR-526b-3p, hsa-miR-548ao-3p, hsa-miR-548au-3p,
hsa-miR-548v, hsa-miR-5580-5p, hsa-miR-562, hsa-miR-571, hsa-miR-573, hsa-miR-595, hsa-miR-603, hsa-miR-6077, hsa-miR-6735-3p, hsa-miR-7-5p, hsa-miR-888-3p, hsa-miR-93-5p

microRNA set: protein adenylyltransferase activity (GO:0070733)
